GO term: plasmacytoid dendritic cell differentiation
Species: Bos taurus
Database: Gene Ontology annotations
Description: The process in which a relatively unspecialized hemopoietic precursor cell acquires the specialized features of a plasmacytoid dendritic cell.
Identifier: GO:0002273
Parent terms: is a plasmacytoid dendritic cell activation; is a dendritic cell differentiation
Aspect: biological process
Evidence codes: IEA electronic annotation

Genes annotated directly (1):
- IRF8 (interferon regulatory factor 8): involved in, IEA
